response to gastrin
Mus musculus, Gene Ontology annotations

Any process that results in a change in state or activity of a cell or an organism (in terms of movement, secretion, enzyme production, gene expression, etc.) as a result of a gastrin stimulus.

Identifier: GO:1990867
Parent terms: is a response to peptide hormone
Child terms with annotated genes: cellular response to gastrin (1)
Aspect: biological process
Evidence codes: IEA electronic annotation

Genes annotated directly (1):
- Reg1 (regenerating islet-derived 1): involved in, IEA
